SCD survival
Homo sapiens, Enrichr library Enrichr Users Contributed Lists 2020

Set type: gene lists contributed by users
Resource: https://maayanlab.cloud/Enrichr

Genes (16):
GATA3, SLC22A5, PMS1, GPI, F5, ABCC1, CPS1, SNTB1, CACNA1H, NADSYN1, PAX6, SLC4A5, HGF, IVD, SERPINC1, PYGB
